A2M (Homo sapiens): relations recorded in MSigDB transcription factor motif sets

A2M has its expression controlled by FOXA1; LEF1; PAX2; PAX4; TLX2.